Organism: Caenorhabditis elegans
Source: Alliance of Genome Resources disease annotations
Evidence codes: IEA electronic annotation

Associated genes (1):
- tra-1 (Sex-determining transformer protein 1): marker via orthology, IEA based on GLI1 (Hsa)

Disease: gastric papillary adenocarcinoma
A papillary adenocarcinoma that is located in the stomach.
Identifier: DOID:5593
Synonyms: papillary adenocarcinoma of stomach
Parent terms: is a papillary adenocarcinoma; is a gastric adenocarcinoma
